high myopia-sensorineural deafness syndrome
Mus musculus, Rat Genome Database disease ontology annotations

A syndrome characterized by severe myopia and moderate to profound, bilateral, progressive sensorineural hearing loss that has material basis in homozygous or compound heterozygous mutation in the SLITRK6 gene on chromosome 13q31.1.

Identifier: DOID:0111628
Synonyms: deafness and myopia; deafness and myopia syndrome; DFNMYP
Parent terms: is a autosomal recessive disease; is a sensorineural hearing loss; is a syndrome; is a High Myopia; is a Deafness
Evidence codes: IAGP association of genotype and phenotype; ISO sequence orthology

Genes annotated directly (1):
- Slitrk6 (SLIT and NTRK-like family, member 6): IAGP from MouseDO; ISO from OMIM; ISO from ClinVar PMID:23543054
